# increased pancreatic islet cell adenoma incidence

Organism: Mus musculus
Source: Mouse Genome Informatics, Mammalian Phenotype annotations of single-gene genotypes

greater than the expected number of a benign epithelial neoplasm with a glandular organization arising in the islet cells of the pancreas, occurring in a specific population in a given time period

Genes whose perturbation gives this phenotype (3):
- Men1 (multiple endocrine neoplasia 1): Men1<tm1.1Ctre>/Men1<+> PMID:17893233; Men1<tm1Zqw>/Men1<+> PMID:12819299; Men1<tm1Rvt>/Men1<+> PMID:19620250
- Pcsk2 (proprotein convertase subtilisin/kexin type 2): Pcsk2<tm1Dfs>/Pcsk2<tm1Dfs> PMID:24456331
- Prdx1 (peroxiredoxin 1): Prdx1<tm1Rave>/Prdx1<tm1Rave> PMID:12891360

Further genes annotated to more specific terms (2):
Cul9, Gcgr

Identifier: MP:0003430
Parent terms: is a increased pancreas adenoma incidence
Child terms with annotated genes: increased insulinoma incidence (2); increased glucagonoma incidence (3)
